Non-syndromic metopic craniosynostosis
Homo sapiens, Orphanet rare diseases and associated genes

A form of nonsyndromic craniosynostosis characterized by the premature fusion of the metopic suture.

Identifier: ORPHA:3366
Parent terms: is a Non-syndromic unisutural craniosynostosis; is a Craniostenosis with strabismus

Associated genes (2):
- FGFR1 (fibroblast growth factor receptor 1): disease-causing germline mutation(s), PMID:11173846
- FREM1 (FRAS1 related extracellular matrix 1): disease-causing germline mutation(s), PMID:21931569
